SNRPD1
Homo sapiens, miEAA, miRTarBase mature

microRNAs (139):
- hsa-miR-7847-3p
- hsa-miR-6736-5p
- hsa-miR-4434
- hsa-miR-6785-5p
- hsa-miR-4728-5p
- hsa-miR-6823-5p
- hsa-miR-6735-3p
- hsa-miR-4638-5p
- hsa-miR-3122
- hsa-miR-6771-5p
- hsa-miR-4772-3p
- hsa-miR-24-3p
- hsa-miR-6499-3p
- hsa-miR-1247-3p
- hsa-miR-215-5p
- hsa-miR-92b-3p
- hsa-miR-4699-3p
- hsa-miR-548e-5p
- hsa-miR-500a-3p
- hsa-miR-2467-3p
- hsa-miR-32-5p
- hsa-miR-363-3p
- hsa-miR-4318
- hsa-miR-6808-5p
- hsa-miR-6512-3p
- hsa-miR-4432
- hsa-miR-4284
- hsa-miR-6513-5p
- hsa-miR-1908-3p
- hsa-miR-1827
- hsa-miR-6890-3p
- hsa-miR-4478
- hsa-miR-642b-3p
- hsa-miR-498-5p
- hsa-miR-940
- hsa-miR-6089
- hsa-miR-30c-1-3p
- hsa-miR-508-5p
- hsa-miR-196a-5p
- hsa-miR-6849-3p
- hsa-miR-6833-5p
- hsa-miR-1307-3p
- hsa-miR-4768-3p
- hsa-miR-6086
- hsa-miR-6799-5p
- hsa-miR-4743-5p
- hsa-miR-4531
- hsa-miR-4722-5p
- hsa-miR-4452
- hsa-miR-4793-3p
- hsa-miR-650
- hsa-miR-615-3p
- hsa-miR-2053
- hsa-miR-6788-5p
- hsa-miR-3913-5p
- hsa-miR-3689c
- hsa-miR-26b-5p
- hsa-miR-7703
- hsa-miR-6741-3p
- hsa-miR-6778-3p
- hsa-miR-3612
- hsa-miR-4537
- hsa-miR-30b-3p
- hsa-miR-548c-3p
- hsa-miR-4701-3p
- hsa-miR-551b-5p
- hsa-miR-1343-3p
- hsa-miR-6829-3p
- hsa-miR-1281
- hsa-miR-5186
- hsa-miR-3120-3p
- hsa-miR-6746-5p
- hsa-miR-7106-5p
- hsa-miR-6124
- hsa-miR-337-3p
- hsa-miR-6511a-5p
- hsa-miR-455-3p
- hsa-miR-665
- hsa-miR-183-3p
- hsa-miR-25-3p
- hsa-miR-23b-5p
- hsa-miR-1304-3p
- hsa-miR-3689b-3p
- hsa-miR-450a-1-3p
- hsa-miR-3911
- hsa-miR-6836-3p
- hsa-miR-6884-5p
- hsa-miR-7160-5p
- hsa-miR-660-3p
- hsa-miR-3929
- hsa-miR-4668-5p
- hsa-miR-1910-3p
- hsa-miR-3148
- hsa-miR-192-5p
- hsa-miR-3689a-3p
- hsa-miR-6837-5p
- hsa-miR-5571-5p
- hsa-miR-642a-3p
- hsa-miR-4485-5p
- hsa-miR-92a-3p
- hsa-miR-6783-3p
- hsa-miR-6852-5p
- hsa-miR-4422
- hsa-miR-6893-5p
- hsa-miR-7114-5p
- hsa-miR-149-3p
- hsa-miR-4649-3p
- hsa-miR-6779-5p
- hsa-miR-6742-3p
- hsa-miR-4767
- hsa-miR-939-3p
- hsa-miR-6516-5p
- hsa-miR-190a-3p
- hsa-miR-367-3p
- hsa-miR-7113-5p
- hsa-miR-4516
- hsa-miR-576-3p
- hsa-miR-6791-3p
- hsa-miR-377-5p
- hsa-miR-4665-3p
- hsa-miR-1273h-5p
- hsa-miR-23a-5p
- hsa-miR-6720-5p
- hsa-miR-4685-5p
- hsa-miR-3190-3p
- hsa-miR-30c-2-3p
- hsa-miR-7977
- hsa-miR-424-3p
- hsa-miR-6807-5p
- hsa-miR-5001-3p
- hsa-miR-5703
- hsa-miR-4257
- hsa-miR-6883-5p
- hsa-miR-887-5p
- hsa-miR-485-5p
- hsa-miR-383-3p
- hsa-miR-6780a-5p
- hsa-miR-148b-3p
- hsa-miR-1262
